R3BL
Caenorhabditis elegans, Alliance of Genome Resources curated wild-type expression

Post-embryonic cell of pedigree V6L.papppapa, male sensory rays, neuron, darkly staining tip, open to outside.

Identifier: WBbt:0004034
Synonyms: V6L.papppapa
Parent terms: is a post-embryonic cell; is a R3B; part of ray 3 left

Genes expressed here (29):
- arl-13 (ADP-ribosylation factor-like protein 13B): (Nematoda Life Stage, in situ reporter) PMID:15314642
- arl-6 (ADP-ribosylation factor-like protein 6): (Nematoda Life Stage, in situ reporter) PMID:15314642
- atp-2 (ATP synthase subunit beta, mitochondrial): (Nematoda Life Stage, in situ reporter) PMID:15563610
- bbs-1 (BBSome complex member BBS1): (Nematoda Life Stage, in situ reporter) PMID:14520415
- bbs-2 (BBSome complex member bbs-2): (Nematoda Life Stage, in situ reporter) PMID:14520415
- bbs-5 (BBSome complex member bbs-5): (Nematoda Life Stage, in situ reporter) PMID:15137946
- bbs-8 (Tetratricopeptide repeat protein 8): (Nematoda Life Stage, in situ reporter) PMID:14520415
- che-13 (Intraflagellar transport protein che-13): (Nematoda Life Stage, in situ reporter) PMID:12651157
- che-2 (WD_REPEATS_REGION domain-containing protein): (Nematoda Life Stage, in situ reporter) PMID:10518500
- cwp-5 (Coexpressed With Polycystins): (Nematoda Life Stage, in situ reporter) PMID:20223935
- eat-20 (Abnormal pharyngeal pumping eat-20): (Nematoda Life Stage, immunohistochemistry) PMID:10655217
- gly-2 (Alpha-1,6-mannosylglycoprotein 6-beta-N-acetylglucosaminyltransferase): (Nematoda Life Stage, in situ reporter) PMID:11937505
- ins-2 (putative insulin-like peptide beta-type 2): (Nematoda Life Stage, in situ reporter) PMID:11274053
- klp-6 (Kinesin-like protein): (Nematoda Life Stage, in situ reporter) PMID:15753033
- ldb-1 (LIM domain-binding protein 1;LIM interaction domain-containing protein): (Nematoda Life Stage, in situ reporter) PMID:10993673
- lov-1 (Location of vulva defective 1): (Nematoda Life Stage, in situ reporter) PMID:10517638; (Nematoda Life Stage, in situ reporter) PMID:15563610
- mab-20 (Semaphorin-2A): (Nematoda Life Stage, in situ reporter) PMID:10648234
- mab-21 (Protein male abnormal 21): (Nematoda Life Stage, in situ reporter) PMID:11500979
- mab-3 (Protein male abnormal 3): (Nematoda Life Stage, in situ reporter) PMID:11003845
- mec-6 (Mechanosensory abnormality protein 6): (Nematoda Life Stage, in situ reporter) PMID:12478294
- nphp-1 (Nephrocystin-1-like protein): (Nematoda Life Stage, in situ reporter) PMID:15817158
- nphp-4 (uncharacterized protein): (Nematoda Life Stage, in situ reporter) PMID:15817158
- osm-12 (BBSome complex member bbs-7): (Nematoda Life Stage, in situ reporter) PMID:14520415
- osm-5 (Intraflagellar transport protein 88 homolog): (Nematoda Life Stage, in situ reporter) PMID:11290289; (Nematoda Life Stage, immunohistochemistry) PMID:11290289
- osm-9 (Ion transport domain-containing protein): (Nematoda Life Stage, in situ reporter) PMID:18037411
- pkd-2 (Polycystin-2): (Nematoda Life Stage, in situ reporter) PMID:11553327; (Nematoda Life Stage, in situ reporter) PMID:15563610; 5 more
- sop-3 (Mediator complex subunit 1;Mediator of RNA polymerase II transcription subunit 1.1): (Nematoda Life Stage, in situ reporter) PMID:11171401
- stam-1 (Signal transducing adapter molecule 1): (Nematoda Life Stage, in situ reporter) PMID:17581863
- unc-130 (Forkhead box protein unc-130): (Nematoda Life Stage, in situ reporter) PMID:11018016
